# UDP-N-acetylglucosamine 1-carboxyvinyltransferase activity

Organism: Escherichia coli K-12
Source: Gene Ontology annotations
Aspect: molecular function
Evidence codes: EXP inferred from experiment; IBA biological aspect of ancestor; IDA direct assay; IEA electronic annotation

Catalysis of the reaction: phosphoenolpyruvate + UDP-N-acetyl-alpha-D-glucosamine = phosphate + UDP-N-acetyl-3-O-(1-carboxyvinyl)-D-glucosamine.

Genes annotated directly (1):
- murA (UDP-N-acetylglucosamine 1-carboxyvinyltransferase): enables, IDA PMID:1512209; EXP PMID:20392080; IDA PMID:8075064; IEA; 1 more

Identifier: GO:0008760
Parent terms: is a transferase activity, transferring alkyl or aryl (other than methyl) groups
